Phenotype: Elevated urinary sulfatide level
Species: Homo sapiens
Database: Human Phenotype Ontology gene annotations
Description: The amount of sulfatides in the urine, normalized for urine concentration, is above the upper limit of normal. Sulfatides are derived from GalCer via esterification of a sulfate group to 3-hydroxyl of the galactose moiety.
Identifier: HP:6000120
Parent terms: is a Abnormal urine metabolite level

Genes with this phenotype in their diseases (1):
- GCH1 (GTP cyclohydrolase 1): GTP cyclohydrolase I deficiency with hyperphenylalaninemia (OMIM:233910)
